Organism: Caenorhabditis elegans
Source: WormBase phenotype annotations

Genes whose perturbation gives this phenotype (7):
- immt-2 (MICOS complex subunit MIC60-2): (RNAi) WBPaper00038057
- drp-1 (Dynamin-1-like protein drp-1): (allele) WBPaper00033026; (RNAi) WBPaper00035144; (RNAi) WBPaper00038057; 1 more
- fis-1 (FIS1-related protein fis-1): (RNAi) WBPaper00054478
- tomm-7 (Mitochondrial import receptor subunit TOM7 homolog): (RNAi) WBPaper00024877
- hsp-6 (Heat shock protein hsp-6): (RNAi) WBPaper00028954
- ddp-1 (Mitochondrial import inner membrane translocase subunit Tim8): (RNAi) WBPaper00024877
- ced-9 (Apoptosis regulator ced-9): (allele) WBPaper00035144

Phenotype: connected mitochondria
Mitochondria are interconnected by thin tubules of mitochondrial inner or outer membrane.
Identifier: WBPhenotype:0001402
Parent terms: is a mitochondria morphology variant
